# GOBP_PENTOSE_PHOSPHATE_SHUNT_NON_OXIDATIVE_BRANCH

Organism: Mus musculus
Source: MSigDB 2026.2.Mm, GO biological process

pentose-phosphate shunt, non-oxidative branch

Members (6):
- Rpe (ribulose-5-phosphate-3-epimerase)
- Rpia (ribose 5-phosphate isomerase A)
- Shpk (sedoheptulokinase)
- Taldo1 (transaldolase 1)
- Tkt (transketolase)
- Tktl2 (transketolase-like 2)

Exact source: GO:0009052
